microRNA set: interleukin-8 production (GO:0032637)
Species: Homo sapiens
Database: miEAA, GO Annotations indirect mature

microRNAs (1):
- hsa-miR-335-5p
